Disease: aspergillosis
Species: Danio rerio
Database: Alliance of Genome Resources disease annotations
Description: An opportunistic mycosis that involves a spectrum of diseases of humans and animals caused by members of the genus Aspergillus infecting lungs, brain, kidney, heart, bone, eyes, sinuses, skin and gastrointestinal tract. It is a serious illnesses in people with a weakened immune system.
Identifier: DOID:13564
Synonyms: aspergilloses; infection due to Aspergillus
Parent terms: is a allergic disease; is a opportunistic mycosis; is a Fungal Lung Diseases; is a Hyalohyphomycosis
Child terms with annotated genes: invasive aspergillosis (41)
Evidence codes: IEA electronic annotation

Associated genes (16):
- crp7 (C-reactive protein 7): marker via orthology, IEA based on CRP (Hsa)
- s100b (S100 calcium binding protein, beta (neural)): implicated via orthology, IEA based on S100B (Hsa)
- chia.4 (chitinase, acidic.4): implicated via orthology, IEA based on CHIT1 (Hsa)
- chia.1 (chitinase, acidic.1): implicated via orthology, IEA based on CHIT1 (Hsa)
- crp5 (c-reactive protein, pentraxin-related 5): marker via orthology, IEA based on CRP (Hsa)
- il15 (interleukin 15): implicated via orthology, IEA based on IL15 (Hsa)
- chia.5 (chitinase, acidic.5): implicated via orthology, IEA based on CHIT1 (Hsa)
- tlr1 (toll-like receptor 1): implicated via orthology, IEA based on TLR1 (Hsa), TLR6 (Hsa)
- crp3 (C-reactive protein 3): marker via orthology, IEA based on CRP (Hsa)
- cd209 (CD209 molecule): implicated via orthology, IEA based on CD209 (Hsa)
- apcs (amyloid P component, serum): marker via orthology, IEA based on CRP (Hsa)
- crp6 (C-reactive protein 6): marker via orthology, IEA based on CRP (Hsa)
- zgc:174904 (zgc:174904): implicated via orthology, IEA based on CD209 (Hsa)
- chia.2 (chitinase, acidic.2): implicated via orthology, IEA based on CHIT1 (Hsa)
- chia.3 (chitinase, acidic.3): implicated via orthology, IEA based on CHIT1 (Hsa)
- crp4 (C-reactive protein 4): marker via orthology, IEA based on CRP (Hsa)

Further genes annotated to more specific terms (34):
- mhc2dab (major histocompatibility complex class II DAB gene)
- mhc2dbb (major histocompatibility complex class II DBB gene)
- hbl1 (hexose-binding lectin 1)
- hbl2 (hexose-binding lectin 2)
- mbl2 (mannose binding lectin 2)
- cftr (CF transmembrane conductance regulator)
- cyp2y3 (cytochrome P450, family 2, subfamily Y, polypeptide 3)
- mhc2dcb (major histocompatibility complex class II DCB gene)
- ighd (immunoglobulin heavy constant delta)
- tnfrsf1a (tumor necrosis factor receptor superfamily, member 1a)
- si:zfos-411a11.2 (si:zfos-411a11.2)
- cxcl8a (C-X-C motif chemokine ligand 8a)
- cxcl8b.1 (C-X-C motif chemokine ligand 8b, tandem duplicate 1)
- mhc2d8.45b1 (major histocompatibility complex class II d8.45b1)
- vegfab (vascular endothelial growth factor Ab)
- ccl35.2 (chemokine (C-C motif) ligand 35, duplicate 2)
- tlr9 (toll-like receptor 9)
- tlr4ba (toll-like receptor 4b, duplicate a)
- cxcr3.3 (chemokine (C-X-C motif) receptor 3, tandem duplicate 3)
- plat (plasminogen activator, tissue)
- mhc2dgb (major histocompatibility complex class II DGB gene)
- fgf2 (fibroblast growth factor 2)
- cxcl8b.3 (C-X-C motif chemokine ligand 8b, tandem duplicate 3)
- cxcr3.2 (C-X-C motif chemokine receptor 3, tandem duplicate 2)
- itih3b.1 (inter-alpha-trypsin inhibitor heavy chain 3b, tandem duplicate 1)
- ptx3b (pentraxin 3, long b)
- ptx3a (pentraxin 3, long a)
- il1b (interleukin 1, beta)
- dennd1b (DENN domain containing 1B)
- ccl38.1 (chemokine (C-C motif) ligand 38, duplicate 1)
- ccl38.6 (chemokine (C-C motif) ligand 38, duplicate 6)
- vegfaa (vascular endothelial growth factor Aa)
- hbl4 (hexose-binding lectin 4)
- cxcr3.1 (C-X-C motif chemokine receptor 3, tandem duplicate 1)
